HSBP1L1 (Homo sapiens): relations recorded in curated interaction databases

HSBP1L1 interacts with AGTRAP (IntAct/BioGRID) [PMID 32296183]; ALAS1 (IntAct/BioGRID) [PMID 32296183]; CMTM4 (IntAct/BioGRID) [PMID 32296183]; FKBP7 (IntAct/BioGRID) [PMID 32296183]; MESD (IntAct/BioGRID) [PMID 32296183]; NFKBID (IntAct/BioGRID) [PMID 32296183]; NR2F6 (IntAct) [PMID 20195357]; PBX4 (IntAct/BioGRID) [PMID 32296183]; PLP2 (IntAct/BioGRID) [PMID 32296183]; SYNGR3 (IntAct/BioGRID) [PMID 32296183]; TNFRSF10D (IntAct/BioGRID) [PMID 32296183]; TNIP2 (BioGRID) [PMID 27609421].